resistance to K-252a
Schizosaccharomyces pombe, PomBase single-locus phenotype annotations

An increased chemical resistance phenotype observed in the vegetative growth phase of the life cycle in which cells grow in the presence of a higher concentration of K-252a than normal.

Identifier: FYPO:0000068
Synonyms: resistance to K-252a during vegetative growth; resistant to K-252a
Parent terms: is a increased resistance to chemical during vegetative growth

Genes whose perturbation gives this phenotype (4):
- bfr1 (plasma membrane brefeldin A efflux transporter Bfr1): bfr1+ (wild_type, Overexpression, cell growth assay) PMID:9532803
- crm1 (karyopherin/importin beta family nuclear export signal receptor Crm1): crm1-809 (amino_acid_mutation, Not assayed or wild type, cell growth assay) PMID:2647765; crm1-119 (unknown, Not assayed or wild type, cell growth assay) PMID:2647765
- pap1 (DNA-binding transcription factor, oxidative stress-responsive Pap1/Caf3): pap1+ (wild_type, Overexpression, cell growth assay) PMID:9532803
- rpn11 (proteasome regulatory particle lid subunit RPN11): rpn11+ (wild_type, Overexpression, cell growth assay) PMID:9532803; rpn11+ (wild_type, Overexpression, cell growth assay) PMID:7642144
